GO term: 4-aminobutyrate:2-oxoglutarate transaminase activity
Species: Candida parapsilosis CDC317
Database: Gene Ontology annotations
Description: Catalysis of the reaction: 2-oxoglutarate + 4-aminobutanoate = L-glutamate + succinate semialdehyde.
Identifier: GO:0034386
Parent terms: is a transaminase activity
Aspect: molecular function
Evidence codes: IEA electronic annotation

Genes annotated directly (1):
- UGA11 (Uga11p): enables, IEA
